Set: MP_ABNORMAL_IGG2A_LEVEL
Species: Mus musculus
Database: MSigDB 2026.2.Mm, Mammalian Phenotype Ontology
Description: deviation from the normal levels of immunoglobulin class G2a level
Exact source: MP:0020176

Members (144):
- Abcb1a (ATP-binding cassette, sub-family B member 1A)
- Adgrg3 (adhesion G protein-coupled receptor G3)
- Aicda (activation-induced cytidine deaminase)
- Ash1l (ASH1 like histone lysine methyltransferase)
- Atf3 (activating transcription factor 3)
- Atm (ataxia telangiectasia mutated)
- Avpr1a (arginine vasopressin receptor 1A)
- B3gnt5 (UDP-GlcNAc:betaGal beta-1,3-N-acetylglucosaminyltransferase 5)
- Bach2 (BTB and CNC homology, basic leucine zipper transcription factor 2)
- Bank1 (B cell scaffold protein with ankyrin repeats 1)
- Bcl3 (B cell leukemia/lymphoma 3)
- Bcl6 (B cell leukemia/lymphoma 6)
- Btla (B and T lymphocyte associated)
- Card11 (caspase recruitment domain family, member 11)
- Ccr1 (C-C motif chemokine receptor 1)
- Ccr7 (C-C motif chemokine receptor 7)
- Cd180 (CD180 antigen)
- Cd19 (CD19 antigen)
- Cd207 (CD207 antigen)
- Cd22 (CD22 antigen)
- Cd274 (CD274 antigen)
- Cd28 (CD28 antigen)
- Cd36 (CD36 molecule)
- Cd40 (CD40 antigen)
- Cd69 (CD69 antigen)
- Cd79a (CD79A antigen (immunoglobulin-associated alpha))
- Cd83 (CD83 antigen)
- Ch25h (cholesterol 25-hydroxylase)
- Clec4a2 (C-type lectin domain family 4, member a2)
- Cr2 (complement receptor 2)
- Cxcl10 (C-X-C motif chemokine ligand 10)
- Cyld (CYLD lysine 63 deubiquitinase)
- Dhrs4 (dehydrogenase/reductase 4)
- Dlk1 (delta like non-canonical Notch ligand 1)
- Dusp4 (dual specificity phosphatase 4)
- Efhd2 (EF hand domain containing 2)
- Fas (Fas cell surface death receptor)
- Fasl (Fas ligand)
- Fcer1g (Fc receptor, IgE, high affinity I, gamma polypeptide)
- Fcgr2b (Fc receptor, IgG, low affinity IIb)
- Flg (filaggrin)
- Fnip1 (folliculin interacting protein 1)
- Fyn (Fyn proto-oncogene, Src family tyrosine kinase)
- Gcnt3 (glucosaminyl (N-acetyl) transferase 3, mucin type)
- Gimap5 (GTPase, IMAP family member 5)
- Glt8d2 (glycosyltransferase 8 domain containing 2)
- Gpr15lg (G protein coupled receptor 15 ligand)
- Hax1 (HCLS1 associated X-1)
- Hoxc4 (homeobox C4)
- Hsd17b11 (hydroxysteroid (17-beta) dehydrogenase 11)
- Hsd17b14 (hydroxysteroid (17-beta) dehydrogenase 14)
- Icos (inducible T cell co-stimulator)
- Icosl (icos ligand)
- Ifnar2 (interferon (alpha and beta) receptor 2)
- Ifng (interferon gamma)
- Ifngr1 (interferon gamma receptor 1)
- Igha (immunoglobulin heavy constant alpha)
- Ighg1 (immunoglobulin heavy constant gamma 1 (G1m marker))
- Ighm (immunoglobulin heavy constant mu)
- Ikzf3 (IKAROS family zinc finger 3)
- Il10 (interleukin 10)
- Il13 (interleukin 13)
- Il13ra2 (interleukin 13 receptor, alpha 2)
- Il17a (interleukin 17A)
- Il17f (interleukin 17F)
- Il2 (interleukin 2)
- Il21r (interleukin 21 receptor)
- Il23a (interleukin 23, alpha subunit p19)
- Il25 (interleukin 25)
- Il2ra (interleukin 2 receptor, alpha chain)
- Il4 (interleukin 4)
- Il4ra (interleukin 4 receptor, alpha)
- Il6 (interleukin 6)
- Il6st (interleukin 6 signal transducer)
- Inpp5d (inositol polyphosphate-5-phosphatase D)
- Irf2 (interferon regulatory factor 2)
- Itfg2 (integrin alpha FG-GAP repeat containing 2)
- Itpkb (inositol 1,4,5-trisphosphate 3-kinase B)
- Jak1 (Janus kinase 1)
- Klra8 (killer cell lectin-like receptor, subfamily A, member 8)
- Lax1 (lymphocyte transmembrane adaptor 1)
- Lck (lck proto-oncogene, Src family tyrosine kinase)
- Lrrc8a (leucine rich repeat containing 8A VRAC subunit A)
- Lta (lymphotoxin A)
- Ltb (lymphotoxin B)
- Map3k8 (mitogen-activated protein kinase kinase kinase 8)
- Map4k3 (mitogen-activated protein kinase kinase kinase kinase 3)
- Mavs (mitochondrial antiviral signaling protein)
- Mbl1 (mannose-binding lectin (protein A) 1)
- Mybl1 (Myb proto-oncogene like 1)
- Nfatc1 (nuclear factor of activated T cells, cytoplasmic, calcineurin dependent 1)
- Nfkb2 (nuclear factor of kappa light polypeptide gene enhancer in B cells 2, p49/p100)
- Nipal3 (NIPA-like domain containing 3)
- Nos2 (nitric oxide synthase 2, inducible)
- Npy1r (neuropeptide Y receptor Y1)
- Pax5 (paired box 5)
- Pdcd1lg2 (programmed cell death 1 ligand 2)
- Pik3cd (phosphatidylinositol-4,5-bisphosphate 3-kinase catalytic subunit delta)
- Pkn1 (protein kinase N1)
- Pou2af1 (POU domain, class 2, associating factor 1)
- Pstpip2 (proline-serine-threonine phosphatase-interacting protein 2)
- Ptgs2 (prostaglandin-endoperoxide synthase 2)
- Ptpn22 (protein tyrosine phosphatase, non-receptor type 22 (lymphoid))
- Ptprc (protein tyrosine phosphatase receptor type C)
- Pvr (poliovirus receptor)
- Rasgrp3 (RAS, guanyl releasing protein 3)
- Rcan1 (regulator of calcineurin 1)
- Rel (Rel proto-oncogene, NFKB subunit)
- Retnlb (resistin like beta)
- Rftn1 (raftlin lipid raft linker 1)
- Ripk2 (receptor (TNFRSF)-interacting serine-threonine kinase 2)
- Rnf168 (ring finger protein 168)
- Ro60 (Ro60, Y RNA binding protein)
- Sash3 (SAM and SH3 domain containing 3)
- Sh2d1a (SH2 domain containing 1A)
- Siglecg (sialic acid binding Ig-like lectin G)
- Skap2 (src family associated phosphoprotein 2)
- Spib (Spi-B transcription factor (Spi-1/PU.1 related))
- Sppl2a (signal peptide peptidase like 2A)
- Stat6 (signal transducer and activator of transcription 6)
- Syk (spleen tyrosine kinase)
- Tank (TRAF family member-associated Nf-kappa B activator)
- Tarm1 (T cell-interacting, activating receptor on myeloid cells 1)
- Tcirg1 (T cell, immune regulator 1, ATPase, H+ transporting, lysosomal V0 protein A3)
- Ticam1 (TIR domain containing adaptor molecule 1)
- Timd4 (T cell immunoglobulin and mucin domain containing 4)
- Tlr7 (toll-like receptor 7)
- Tlr8 (toll-like receptor 8)
- Tmem234 (transmembrane protein 234)
- Tnf (tumor necrosis factor)
- Tnfaip8l2 (tumor necrosis factor, alpha-induced protein 8-like 2)
- Tnfrsf13c (tumor necrosis factor receptor superfamily, member 13c)
- Tnfrsf21 (tumor necrosis factor receptor superfamily, member 21)
- Tnfrsf9 (tumor necrosis factor receptor superfamily, member 9)
- Tnfsf10 (tumor necrosis factor (ligand) superfamily, member 10)
- Tnfsf13 (tumor necrosis factor (ligand) superfamily, member 13)
- Tnfsf15 (tumor necrosis factor (ligand) superfamily, member 15)
- Tnip1 (TNFAIP3 interacting protein 1)
- Tyk2 (tyrosine kinase 2)
- Tyrobp (TYRO protein tyrosine kinase binding protein)
- Unc93b1 (unc-93 homolog B1, TLR signaling regulator)
- Vav1 (vav guanine nucleotide exchange factor 1)
- Zc3h12a (zinc finger CCCH type containing 12A)
- Zfp574 (zinc finger protein 574)
